Cappapa
Caenorhabditis elegans, WormBase anatomy annotations

Embryonic cell of pedigree Cappapa.

Identifier: WBbt:0006681
Parent terms: is a body wall muscle cell from C lineage; is a embryonic cell; is a DLL muscle

Genes expressed here (4):
- hcp-3 (Histone H3-like centromeric protein hcp-3): uncertain, WBPaper00005281
- hlh-1 (Myoblast determination protein 1 homolog): WBPaper00001358; WBPaper00002044
- mab-5 (Homeobox protein mab-5): WBPaper00040986
- pha-1 (F-box domain-containing protein;FTH domain-containing protein): WBPaper00002047
